Organism: Mus musculus
Source: Gene Ontology annotations
Aspect: biological process
Evidence codes: IEA electronic annotation; IMP mutant phenotype; ISO sequence orthology

Genes annotated directly (5):
- Bmpr1a (bone morphogenetic protein receptor, type 1A): acts upstream of or within, IMP PMID:16943278
- Emp2 (epithelial membrane protein 2): involved in, IMP PMID:30773261
- Ift88 (intraflagellar transport 88): acts upstream of or within, IMP (occurs in heart) PMID:19654211
- Lemd2 (LEM domain containing 2): involved in, IMP PMID:25790465
- Rbm20 (RNA binding motif protein 20): involved in, IMP PMID:24584570; IMP PMID:27630136; IMP PMID:29895960; IMP PMID:33110103; 4 more

Further genes annotated to more specific terms (13):
- Axin2 (axin 2)
- Bmp4 (bone morphogenetic protein 4)
- Ext1 (exostosin glycosyltransferase 1)
- Folr1 (folate receptor alpha)
- Foxh1 (forkhead box H1)
- Isl1 (ISL1 transcription factor, LIM/homeodomain)
- Lrp2 (low density lipoprotein receptor-related protein 2)
- Mef2c (myocyte enhancer factor 2C)
- Mesp1 (mesoderm posterior 1)
- Rbpj (recombination signal binding protein for immunoglobulin kappa J region)
- Smarcd3 (SWI/SNF related BAF chromatin remodeling complex subunit D3)
- Wnt11 (WNT family member 11)
- Wnt5a (WNT family member 5A)

GO term: heart formation
The developmental process pertaining to the initial formation of the heart from unspecified parts. This process begins with the specific processes that contribute to the appearance of the heart field and the arrival of cardiac neural crest to the heart region. The process ends when the structural rudiment is recognizable.
Identifier: GO:0060914
Parent terms: is a animal organ formation; part of heart morphogenesis
Child terms with annotated genes: heart field specification (12); cell migration involved in heart formation (2)
